GO term: 3-hydroxyanthranilate 3,4-dioxygenase activity
Species: Sus scrofa
Database: Gene Ontology annotations
Description: Catalysis of the reaction: 3-hydroxyanthranilate + O2 = cis,cis-2-amino-3-(3-oxoprop-1-enyl)but-2-enedioate + H+.
Identifier: GO:0000334
Parent terms: is a oxidoreductase activity, acting on single donors with incorporation of molecular oxygen, incorporation of two atoms of oxygen
Aspect: molecular function
Evidence codes: IBA biological aspect of ancestor; IEA electronic annotation

Genes annotated directly (1):
- HAAO (3-hydroxyanthranilate 3,4-dioxygenase): enables, IEA; IBA
